Organism: Homo sapiens
Source: Probes & Drugs

Targets (4):
- PLG (plasminogen): biochemical pActivity 5.0
- PLAU (plasminogen activator, urokinase): covalent; biochemical pActivity 8.16
- PLAT (plasminogen activator, tissue type): biochemical pActivity 4.89
- F2 (coagulation factor II, thrombin): biochemical pActivity 4.46

Compound: PD135777
